Organism: Homo sapiens
Source: Enrichr library Rummagene signatures
Set type: gene sets mined from supplementary tables of open-access papers
Resource: https://rummagene.com/

Labelled up (23):
- FKBP5 (FKBP prolyl isomerase 5)
- ANXA1 (annexin A1)
- GSTO1 (glutathione S-transferase omega 1)
- RHOC (ras homolog family member C)
- CSF1 (colony stimulating factor 1)
- FABP5P3 (fatty acid binding protein 5 pseudogene 3)
- MMP9 (matrix metallopeptidase 9)
- ERO1A (endoplasmic reticulum oxidoreductase 1 alpha)
- FABP5 (fatty acid binding protein 5)
- LYN (LYN proto-oncogene, Src family tyrosine kinase)
- GSTM5 (glutathione S-transferase mu 5)
- CAPG (capping actin protein, gelsolin like)
- LXN (latexin)
- CLIC4 (CLIC family member 4)
- GSTM1 (glutathione S-transferase mu 1)
- FGL2 (fibrinogen like 2)
- CD44 (CD44 molecule (IN blood group))
- IL18 (interleukin 18)
- LMNA (lamin A/C)
- GRN (granulin precursor)
- ANXA4 (annexin A4)
- GGH (gamma-glutamyl hydrolase)
- PLEC (plectin)

Gene set: PMC8168470-Table 5.xlsx-Casp-4 GSDMD up-GSE37532-VAT
Study: PMC8168470, GSE37532
